CHLORDANE
Homo sapiens, Probes & Drugs

Targets (6):
- ESRRA (estrogen related receptor alpha): antagonist
- CYP3A4 (cytochrome P450 family 3 subfamily A member 4): biochemical pActivity 4.8
- AR (androgen receptor): biochemical pActivity 5.0
- LEF: biochemical pActivity 4.5
- TSHR (thyroid stimulating hormone receptor): biochemical pActivity 4.4
- HIF1A (hypoxia inducible factor 1 subunit alpha): biochemical pActivity 4.1
